Organism: Homo sapiens
Source: DisGeNET, all sources
Class: Disease or Syndrome

Score below 0.1, mostly text-mined (35):
IFNG, LGALS3BP, PVR, BAAT, CA2, SLC25A20, CDKN2B, DEFB1, HBEGF, FN1, HSD17B10, HSPD1, IFNAR2, IL1B, IL4, IL5, IL6, IL15, MUC5AC, SLC11A1, SPI1, STAT1, TLR2, TLR4, TNF,
RAE1, TNFSF11, AKAP4, PGLYRP1, SRA1, MRAP, WLS, PPP1R42, IL31, PRSS57

Disease: Oral infection
UMLS: C0555971
